# RANBP1

Organism: Homo sapiens
Source: miEAA, NPInter precursor

microRNAs (6):
hsa-mir-222 hsa-mir-107 hsa-mir-6838 hsa-mir-6807 hsa-mir-29c hsa-mir-206
